Experiment (factor, PMID, method, cell type, species): TCF4 18268006 CHIPCHIP LS174T HUMAN
Species: Homo sapiens
Database: ChEA3, literature ChIP-seq library
Content: genes bound by the factor in one published ChIP-seq study

Putative targets (436):
ABCA12, ABCA4, ACOT11, ACOT7, ACP1, ACSL3, ACVR1C, ADGRL2, AFF3, AGBL5, AGPS, AGT, AIM2, ALK, ALPL, ALS2, AMER3, ANAPC1, ANKRD53, ARHGAP25, ARHGEF16, ARID1A, ARID4B, ARL5A, ARL6IP6,
ARMC9, ASAP2, ASB1, ATIC, ATL2, ATP1A1, ATP1B1, ATP2B4, AZI2, B3GALT2, B3GNT2, BAZ2B, BCL11A, BCL9, BHLHE40, BMP10, BRDT, C1QL2, C2orf69, C4BPA, C4BPB, CACNA2D3, CAMSAP2, CAPN9, CARF,
CASZ1, CAVIN2, CCL20, CCRL2, CD46, CDC14A, CDC42EP3, CDCP1, CENPF, CHL1, CLHC1, CLSTN1, CMTM6, CNGA3, CNTN6, CNTNAP5, COL16A1, COL4A3, COL4A4, COL6A3, COLGALT2, CPS1, CRIM1, CRYBG2, CTDSPL,
CTH, CUL3, CWC22, CYP4A11, CYRIA, CYTIP, DAB1, DDAH1, DENND1B, DGKD, DHRS3, DHRS9, DIRC1, DISP1, DLX1, DMAP1, DNM3, DNPEP, DOCK10, DPP10, DPP4, DPT, DPYSL5, DR1, DUSP10,
DYNC1I2, DYNLT5, EDAR, EFHD1, EFNA1, EFNA4, EGLN1, EIF4E2, ELK4, ELOVL1, EML4, EN1, ENAH, EPAS1, EPHA2, EPHA4, EPHB2, ERBB4, ERRFI1, ESRRG, ETAA1, FAM117B, FAM43B, FAM89A, FANCL,
FASLG, FBXO36, FCAMR, FCRL5, FEZ2, FGD5, FGGY, FGR, FOSL2, FOXJ3, FRRS1, FSHR, GAL3ST2, GALM, GALNT2, GALNT5, GBX2, GCG, GJB5, GJC2, GLI2, GORAB, GPD2, GPR37L1, GPR55,
GRHL3, GRM7, GTF2B, HACL2, HDAC4, HDGF, HEXIM1, HMCN1, HMGB4, HNRNPA3, HNRNPU, HOOK1, HPDL, HRH1, HS2ST1, HTR2B, HTR6, HYAL2, ICOS, ID2, IER5, IKBKE, IL17RD, IL18RAP, IL23R,
IL24, IL6R, INTS7, IPO9, IRF2BP2, IRS1, ITGA6, JAGN1, JUN, KANSL1L, KAT2B, KCNJ3, KDM4A, KIAA0040, KIF21B, KIF26B, KIF3C, KIF9, KIFAP3, KLHL29, LAMC2, LARS2, LBH, LBR, LGALS8,
LGALSL, LHX8, LHX9, LIMD1, LIN9, LINC00339, LINC01101, LMO4, LNPK, LOXL3, LRATD1, LRP8, LRRC2, LRRC3B, LRRC42, LRRFIP1, LRRN1, LRRN2, LTBP1, MAGI3, MALL, MANEAL, MAP2, MAP3K20, MAP3K21,
MAP4, MAP4K3, MAST2, MBOAT2, MERTK, MFSD6, MGAT4A, MINDY1, MOB4, MPZL1, MRPL35, MTR, MYADML, MYCL, MYCN, MYO1B, MYO3B, MYRIP, NBL1, NCK2, NEB, NEGR1, NEK2, NEU2, NIBAN1,
NMNAT2, NPAS2, NPHP4, NRBP1, NRP2, NT5C1B, NYAP2, OGG1, OMA1, OPTC, OR10J1, OR4F29, ORC2, OSR1, OTOS, OXSM, OXSR1, PAIP2B, PAX7, PCBP1, PCNX2, PDC, PDCD6IP, PFKFB2, PGAP1,
PID1, PIGC, PIGR, PIGV, PIK3C2B, PIK3R3, PIP5K1A, PKN2, PKP1, PKP4, PLA2G2E, PLA2G4A, PLB1, PLEKHH2, PLPP3, PLXNA2, PMVK, PNO1, PNPT1, PNRC2, POLR1A, PPIG, PPM1B, PPP1R7, PRDM2,
PRDX6, PRKAB2, PRKCD, PRKCE, PROX1, PSEN2, PTGER3, PXDN, QRICH1, RAB5A, RAD18, RALB, RANBP2, RAPH1, RASGRP3, RBBP5, RBSN, RCSD1, REG1A, REG3A, REG3G, RERE, RETSAT, RGPD5, RGS18,
RHBDD1, RHBG, RND3, RNF103, RNF186, RNF19B, RNF2, ROCK2, RPIA, RPL37A, RPS27, RPS6KA3, RPS6KC1, RRP15, RUFY4, RUMY1, SATB2, SCCPDH, SCG2, SCN10A, SCN7A, SCNM1, SEMA3F, SETD5, SFMBT1,
SFN, SH2D1B, SH3BP4, SH3GLB1, SIPA1L2, SIX2, SLAMF8, SLC19A2, SLC30A10, SLC39A10, SLC40A1, SLC45A1, SLC4A3, SLC6A1, SLC6A20, SLC9A2, SMARCC1, SNRPG, SNX7, SOCS5, SOWAHC, SOX11, SP5, SPDYA, SPP2,
SPTBN1, SRBD1, SRGAP3, SRP9, SSBP3, SSR2, ST6GALNAC3, STAT4, STRIP1, SYF2, TACSTD2, TAGLN2, TANC1, TCF23, TEX44, TFAP2E, TFCP2L1, TFPI, TGFBR3, THRB, THUMPD3, TIMP4, TMEM18, TMEM78, TNR,
TNS1, TOMM40L, TPO, TRAF5, TRAK1, TRAK2, TRIM54, TRPM8, TSPAN2, TTC13, TTC7A, TTLL7, TUBA4B, TXNIP, UBR4, UBXN10, UGT1A6, ULK4, UPP2, USF1, USH2A, VPS45, VSNL1, WDR75, WNT2B,
XCL1, XCR1, XIRP2, YOD1, ZBTB40, ZEB2, ZFP36L2, ZNF281, ZNF804A, ZSWIM2, ZSWIM5
